Organism: Homo sapiens
Source: Gene Ontology annotations
Aspect: biological process
Evidence codes: IBA biological aspect of ancestor; IDA direct assay; IEA electronic annotation; IMP mutant phenotype

Genes annotated directly (2):
- DDR1: involved in, IMP PMID:12065315; IDA PMID:21044884; IDA PMID:9659899
- DDR2: involved in, IDA PMID:16186108; IEA

Genes annotated directly: involved in, IBA (4):
COL4A2, COL4A6, GP6, UBASH3B

GO term: collagen-activated tyrosine kinase receptor signaling pathway
The series of molecular signals initiated by collagen binding to its receptor on the surface of a target cell where the receptor possesses tyrosine kinase activity, and ending with the regulation of a downstream cellular process, e.g. transcription.
Identifier: GO:0038063
Synonyms: collagen-activated RTK signaling pathway; collagen-activated tyrosine kinase receptor signalling pathway
Parent terms: is a cell surface receptor protein tyrosine kinase signaling pathway; is a collagen-activated signaling pathway
